Set: translation variant WBPhenotype:0000121
Species: Caenorhabditis elegans
Database: WormEnrichr library RNAi Phenotypes WormBase 2018
Set type: genes associated with a phenotype

Genes (16):
- B0261.6 (DUF4015 domain-containing protein;DUF4968 domain-containing protein)
- drr-2 (RRM domain-containing protein)
- prdh-1 (Proline dehydrogenase 1, mitochondrial)
- rab-10 (Ras-related protein Rab-10)
- pars-2 (Anticodon-binding domain-containing protein;Proline--tRNA ligase;putative proline--tRNA ligase, mitochondrial)
- sams-1 (putative S-adenosylmethionine synthase 1)
- rpl-19 (Large ribosomal subunit protein eL19)
- rps-15 (Small ribosomal subunit protein uS19)
- sams-5 (putative S-adenosylmethionine synthase 5)
- ifg-1 (MIF4G domain-containing protein)
- B0261.5 (uncharacterized protein)
- rars-1 (putative arginine--tRNA ligase, cytoplasmic)
- mars-1 (Methionine--tRNA ligase, cytoplasmic;tRNA-binding domain-containing protein)
- rsks-1 (Ribosomal protein S6 kinase beta)
- let-363 (Target of rapamycin homolog)
- eif-2beta (Eukaryotic translation initiation factor 2 subunit 2)
